Organism: Homo sapiens
Source: Probes & Drugs

Targets (21):
- ABCB1A: biochemical pActivity 4.43
- AMPC: biochemical pActivity 4.25
- APP (amyloid beta precursor protein): biochemical pActivity 4.48
- CA12 (carbonic anhydrase 12): biochemical pActivity 7.49
- CA4 (carbonic anhydrase 4): biochemical pActivity 5.04
- CA7 (carbonic anhydrase 7): biochemical pActivity 6.31
- FLT3 (fms related receptor tyrosine kinase 3): biochemical pActivity 7.5
- GAA (alpha glucosidase): biochemical pActivity 5.45
- KDM4E (lysine demethylase 4E): biochemical pActivity 4.7
- KIT (KIT proto-oncogene, receptor tyrosine kinase): cellular pActivity 4.73
- MAPT (microtubule associated protein tau): biochemical pActivity 4.8
- MMP12 (matrix metallopeptidase 12): biochemical pActivity 5.24
- MMP13 (matrix metallopeptidase 13): biochemical pActivity 4.46
- MMP2 (matrix metallopeptidase 2): biochemical pActivity 4.65
- MMP3 (matrix metallopeptidase 3): biochemical pActivity 4.47
- MMP9 (matrix metallopeptidase 9): biochemical pActivity 4.5
- PKM (pyruvate kinase M1/2): biochemical pActivity 5.94
- POLB (DNA polymerase beta): biochemical pActivity 5.5
- PPO2: biochemical pActivity 4.61
- RECQL (RecQ like helicase): biochemical pActivity 4.55
- TGR: biochemical pActivity 4.45

Compound: TAXIFOLIN
